PD139612
Homo sapiens, Probes & Drugs

Targets (4):
- TGM3 (transglutaminase 3): covalent
- F13A1 (coagulation factor XIII A chain): covalent; biochemical pActivity 6.3
- TGM1 (transglutaminase 1): biochemical pActivity 5.54
- TGM2 (transglutaminase 2): covalent; biochemical pActivity 6.24
